Organism: Homo sapiens
Source: Harmonizome dataset GO Biological Process Annotations 2015
Set type: biological process

Genes (16):
CISD2, CTSV, DDC, EDN1, ERCC1, HELT, HYAL2, NDUFS6, NR5A1, SEC63, SERP1, SLC1A2, SPEF2, TH, TP63, WRN

Gene set: multicellular organismal aging
An aging process that has as participant a whole multicellular organism. Multicellular organism aging includes loss of functions such as resistance to disease, homeostasis, and fertility, as well as wear and tear. Multicellular organisms aging includes processes like cellular senescence and organ senescence, but is more inclusive. May precede death (GO:0016265) of an organism and may succeed developmental maturation (GO:0021700). (Gene Ontology, GO_0010259)
Link: http://amigo.geneontology.org/amigo/term/GO:0010259
